GO term: triglyceride biosynthetic process
Species: Macaca mulatta
Database: Gene Ontology annotations
Description: The chemical reactions and pathways resulting in the formation of a triglyceride, any triester of glycerol.
Identifier: GO:0019432
Synonyms: triacylglycerol biosynthesis; triacylglycerol biosynthetic process; triglyceride anabolism; triglyceride biosynthesis; triglyceride formation; triglyceride synthesis
Parent terms: is a triglyceride metabolic process; is a acylglycerol biosynthetic process
Aspect: biological process
Evidence codes: IBA biological aspect of ancestor; IEA electronic annotation

Genes annotated directly (1):
- GPAM (glycerol-3-phosphate acyltransferase, mitochondrial): involved in, IEA; IBA

Genes annotated directly: involved in, IEA (7):
AGMO, AGPAT2, GPAT3, GPAT4, LPGAT1, PNPLA3, TMEM68

Genes annotated directly: involved in, IBA; IEA (4):
DGAT2, MOGAT3, LPIN1, DGAT1

Genes annotated directly: involved in, IBA (6):
LPIN3, LOC114675509, MOGAT2, MOGAT1, GPAT2, LPIN2
